Organism: Homo sapiens
Source: DSigDB
Evidence: PubChem bioassay activity

Targets (3):
- NR3C1 (nuclear receptor subfamily 3 group C member 1)
- ESR1 (estrogen receptor 1): Ratio Potency (uM) 27.5357 uM; Potency 34.6654 uM; Potency 48.5577 uM
- NFE2L2 (NFE2 like bZIP transcription factor 2): Ratio Potency (uM) 19.3312 uM

Compound: FENOXAPROP-ETHYL
